Organism: Homo sapiens
Source: DisGeNET, all sources
Class: Disease or Syndrome

Score 0.3 or more (2):
VDR, LRP2

Score 0.1 to 0.3 (18):
- RETN (resistin)
- BGLAP (bone gamma-carboxyglutamate protein)
- GC (GC vitamin D binding protein)
- NADSYN1 (NAD synthetase 1)
- CRP (C-reactive protein)
- CYP27A1 (cytochrome P450 family 27 subfamily A member 1)
- CYP27B1 (cytochrome P450 family 27 subfamily B member 1)
- IGHMBP2 (immunoglobulin mu DNA binding protein 2)
- PTH (parathyroid hormone)
- RPS6KA3 (ribosomal protein S6 kinase A3)
- FGF23 (fibroblast growth factor 23)
- APOL1 (apolipoprotein L1)
- TMEM94 (transmembrane protein 94)
- AFG3L2 (AFG3 like matrix AAA peptidase subunit 2)
- GATAD2B (GATA zinc finger domain containing 2B)
- TUBB6 (tubulin beta 6 class V)
- CYP2R1 (cytochrome P450 family 2 subfamily R member 1)
- SLC25A42 (solute carrier family 25 member 42)

Score below 0.1, mostly text-mined (133):
- REN (renin)
- TNF (tumor necrosis factor)
- DHCR7 (7-dehydrocholesterol reductase)
- IL6 (interleukin 6)
- CYP24A1 (cytochrome P450 family 24 subfamily A member 1)
- IGF1 (insulin like growth factor 1)
- CASR (calcium sensing receptor)
- GH1 (growth hormone 1)
- HLA-DRB1 (major histocompatibility complex, class II, DR beta 1)
- TGFB1 (transforming growth factor beta 1)
- ALB (albumin)
- APOE (apolipoprotein E)
- CYP3A4 (cytochrome P450 family 3 subfamily A member 4)
- DMD (dystrophin)
- GPT (glutamic--pyruvic transaminase)
- IL4 (interleukin 4)
- MMP9 (matrix metallopeptidase 9)
- MMP13 (matrix metallopeptidase 13)
- CCL2 (C-C motif chemokine ligand 2)
- VEGFA (vascular endothelial growth factor A)
- BEST1 (bestrophin 1)
- ADIPOQ (adiponectin, C1Q and collagen domain containing)
- SOST (sclerostin)
- HT (Hashimoto thyroiditis)
- IFNL3 (interferon lambda 3)
- AFP (alpha fetoprotein)
- AKT1 (AKT serine/threonine kinase 1)
- AMH (anti-Mullerian hormone)
- APRT (adenine phosphoribosyltransferase)
- AR (androgen receptor)
- BMAL1 (basic helix-loop-helix ARNT like 1)
- CAMP (cathelicidin antimicrobial peptide)
- CD19 (CD19 molecule)
- CEACAM5 (CEA cell adhesion molecule 5)
- CEBPB (CCAAT enhancer binding protein beta)
- CEACAM3 (CEA cell adhesion molecule 3)
- CEACAM7 (CEA cell adhesion molecule 7)
- CPB2 (carboxypeptidase B2)
- CX3CR1 (C-X3-C motif chemokine receptor 1)
- CYP7A1 (cytochrome P450 family 7 subfamily A member 1)
- DBP (D-box binding PAR bZIP transcription factor)
- ACE (angiotensin I converting enzyme)
- DEFB4A (defensin beta 4A)
- DMP1 (dentin matrix acidic phosphoprotein 1)
- DPP4 (dipeptidyl peptidase 4)
- SLC26A3 (solute carrier family 26 member 3)
- EDN1 (endothelin 1)
- ERBB2 (erb-b2 receptor tyrosine kinase 2)
- MS4A2 (membrane spanning 4-domains A2)
- FKBP4 (FKBP prolyl isomerase 4)
- FOXO1 (forkhead box O1)
- GALC (galactosylceramidase)
- GGT1 (gamma-glutamyltransferase 1)
- GRM7 (glutamate metabotropic receptor 7)
- HLA-A (major histocompatibility complex, class I, A)
- HSD11B2 (hydroxysteroid 11-beta dehydrogenase 2)
- IBSP (integrin binding sialoprotein)
- IFNG (interferon gamma)
- IGFBP3 (insulin like growth factor binding protein 3)
- IL1B (interleukin 1 beta)
- CXCL8 (C-X-C motif chemokine ligand 8)
- IL17A (interleukin 17A)
- CXCL10 (C-X-C motif chemokine ligand 10)
- INSR (insulin receptor)
- KNG1 (kininogen 1)
- LDLR (low density lipoprotein receptor)
- EPCAM (epithelial cell adhesion molecule)
- SMAD3 (SMAD family member 3)
- MCL1 (MCL1 apoptosis regulator, BCL2 family member)
- MFAP1 (microfibril associated protein 1)
- MT-CO2 (mitochondrially encoded cytochrome c oxidase II)
- MYC (MYC proto-oncogene, bHLH transcription factor)
- MYH1 (myosin heavy chain 1)
- NPAS2 (neuronal PAS domain protein 2)
- TNFRSF11B (TNF receptor superfamily member 11b)
- SERPINE1 (serpin family E member 1)
- PAPPA (pappalysin 1)
- PGC (progastricsin)
- PGR (progesterone receptor)
- PHEX (phosphate regulating endopeptidase X-linked)
- PIK3CA (phosphatidylinositol-4,5-bisphosphate 3-kinase catalytic subunit alpha)
- PIK3CB (phosphatidylinositol-4,5-bisphosphate 3-kinase catalytic subunit beta)
- PIK3CD (phosphatidylinositol-4,5-bisphosphate 3-kinase catalytic subunit delta)
- PIK3CG (phosphatidylinositol-4,5-bisphosphate 3-kinase catalytic subunit gamma)
- PPARG (peroxisome proliferator activated receptor gamma)
- MAPK9 (mitogen-activated protein kinase 9)
- PRL (prolactin)
- PSG2 (pregnancy specific beta-1-glycoprotein 2)
- PTGS2 (prostaglandin-endoperoxide synthase 2)
- BRD2 (bromodomain containing 2)
- SCD (stearoyl-CoA desaturase)
- SHBG (sex hormone binding globulin)
- SLC10A1 (solute carrier family 10 member 1)
- SLC34A1 (solute carrier family 34 member 1)
- SLC20A2 (solute carrier family 20 member 2)
- TFPI (tissue factor pathway inhibitor)
- TGM2 (transglutaminase 2)
- TIMP1 (TIMP metallopeptidase inhibitor 1)
- TLR2 (toll like receptor 2)
- TNNT1 (troponin T1, slow skeletal type)
- TPO (thyroid peroxidase)
- VIP (vasoactive intestinal peptide)
- NR0B2 (nuclear receptor subfamily 0 group B member 2)
- STX16 (syntaxin 16)
- TNFSF10 (TNF superfamily member 10)
- SELENBP1 (selenium binding protein 1)
- S1PR2 (sphingosine-1-phosphate receptor 2)
- KL (klotho)
- SLC22A8 (solute carrier family 22 member 8)
- RAPGEF5 (Rap guanine nucleotide exchange factor 5)
- CABIN1 (calcineurin binding protein 1)
- SACS (sacsin molecular chaperone)
- SLC17A5 (solute carrier family 17 member 5)
- FETUB (fetuin B)
- ACAD8 (acyl-CoA dehydrogenase family member 8)
- CCHCR1 (coiled-coil alpha-helical rod protein 1)
- CHDH (choline dehydrogenase)
- HAMP (hepcidin antimicrobial peptide)
- NOD2 (nucleotide binding oligomerization domain containing 2)
- COASY (Coenzyme A synthase)
- IL33 (interleukin 33)
- TRPM6 (transient receptor potential cation channel subfamily M member 6)
- COPD (Pulmonary disease, chronic obstructive, severe early-onset)
- MALRD1 (MAM and LDL receptor class A domain containing 1)
- MIR126 (microRNA 126)
- WG (Wegener granulomatosis)
- GGTLC5P (gamma-glutamyltransferase light chain 5 pseudogene)
- GGTLC3 (gamma-glutamyltransferase light chain family member 3)
- GGT2P (gamma-glutamyltransferase 2, pseudogene)
- CCR2 (C-C motif chemokine receptor 2)
- GGTLC4P (gamma-glutamyltransferase light chain 4 pseudogene)
- DEFB4B (defensin beta 4B)
- MTCO2P12 (MT-CO2 pseudogene 12)

Disease: Vitamin D Deficiency
UMLS: C0042870
